Kinase: PRKCH (protein kinase C eta)
Species: Homo sapiens
Database: PTMsigDB
Category: kinase substrate sites from in vitro kinase-to-phosphosite screens

Substrates and sites (13):
- GPS1 (G protein pathway suppressor 1): S464
- MAP3K20 (mitogen-activated protein kinase kinase kinase 20): S685
- YBX3 (Y-box binding protein 3): T286
- PRKCH (protein kinase C eta): S156; S159
- RBMX (RNA binding motif protein X-linked): S295
- NUSAP1 (nucleolar and spindle associated protein 1): S347
- MAZ (MYC associated zinc finger protein): S302
- CHERP (calcium homeostasis endoplasmic reticulum protein): S904
- RPL26 (ribosomal protein L26): S9
- RPL28 (ribosomal protein L28): S37
- BCLAF1 (BCL2 associated transcription factor 1): S295
- GANAB (glucosidase II alpha subunit): S52
- NELFE (negative elongation factor complex member E): S131
